Organism: Arabidopsis thaliana
Source: Gene Ontology annotations
Aspect: molecular function
Evidence codes: IBA biological aspect of ancestor; IDA direct assay

Genes annotated directly (1):
- MTP11 (Cation efflux family protein): enables, IDA PMID:17559518; IBA

GO term: manganese:proton antiporter activity
Enables the transfer of a solute or solutes from one side of a membrane to the other according to the reaction: Mn2+(in) + H+(out) = Mn2+(out) + H+(in).
Identifier: GO:0010486
Synonyms: manganese:hydrogen antiporter activity
Parent terms: is a manganese ion transmembrane transporter activity; is a metal cation:proton antiporter activity
